# CACNB4

Organism: Homo sapiens
Source: Harmonizome dataset Pathway Commons Protein-Protein Interactions
Set type: interacting protein
Association: protein-protein associations from low-throughput or high-throughput protein-protein interaction data
Measurement: association by data aggregation

calcium channel, voltage-dependent, beta 4 subunit. This gene encodes a member of the beta subunit family of voltage-dependent calcium channel complex proteins. Calcium channels mediate the influx of calcium ions into the cell upon membrane polarization and consist of a complex of alpha-1, alpha-2/delta, beta, and gamma subunits in a 1:1:1:1 ratio. Various versions of each of these subunits exist, either expressed from similar genes or the result of alternative splicing. The protein encoded by this locus plays an important role in calcium channel function by modulating G protein inhibition, increasing peak calcium current, controlling the alpha-1 subunit membrane targeting and shifting the voltage dependence of activation and inactivation. Certain mutations in this gene have been associated with idiopathic generalized epilepsy (IGE) and juvenile myoclonic epilepsy (JME). Multiple transcript variants encoding different isoforms have been found for this gene. [provided by RefSeq, Mar 2009] (NCBI Entrez Gene Database, 785)

Genes (112):
PRKCE GRIN2A TNNT3 CNGA1 TLN1 NEB PRKCZ SYT1 TMOD1 RHO TNNI3 CAMK2G DLG4 PPFIA2 AKAP9 CAMK2A CALM1 MYL6B PYGB UNC13B PRKCD GRIN1 PRKCH ITGA1 MYBPC1
CACNA1A PRKCA ACTG2 MYL2 MYL1 CALD1 CAMK2D TBL3 RIMS1 MYL6 TCAP TPM4 RAB3A SNAP25 MYH3 MYBPC2 ACTN2 TTN VAMP2 DMD VCL PPFIA1 TNNT1 PRKCB VIM
RASGRP2 MYH11 RASGRP1 PPFIA4 TRO CPLX1 NFATC1 FASLG SORBS3 PRKCQ MYL4 SYT5 GRIN2C STXBP1 PTN TNNI2 CBX3 PPP3CA MYBPC3 MYH8 MYL9 CAMK2B RASGRP4 CNGB1 REM1
ACTN3 TSPOAP1 TNNC1 MYH6 PRKCI ACTA2 LMOD1 RASGRF1 TNNC2 SLC17A7 PPFIA3 MYL3 TNNT2 TNNI1 GRIN2B NFATC3 PPP3R1 PYGL MYL12B PLA2G4A GRIN2D MED31 MAP1A SORBS1 NFATC2
PYGM PPP3CB DES TPM3 RASGRF2 PXN PRKCG TPM2 STX1A ITGB5 TPM1 NEFL

Link: http://www.ncbi.nlm.nih.gov/gene/785
